SIGLEC15
Homo sapiens, miEAA, miRTarBase mature

microRNAs (9):
hsa-miR-8485, hsa-miR-502-3p, hsa-miR-501-3p, hsa-miR-6873-3p, hsa-miR-5589-3p, hsa-miR-377-3p, hsa-miR-6817-3p, hsa-miR-342-3p, hsa-miR-7110-3p
